# thyroid hormone resistance syndrome

Organism: Mus musculus
Source: Rat Genome Database disease ontology annotations
Evidence codes: IAGP association of genotype and phenotype; ISO sequence orthology

An inherited autosomal recessive trait, characterized by peripheral resistance to THYROID HORMONES and the resulting elevation in serum levels of THYROXINE and TRIIODOTHYRONINE. This syndrome is caused by mutations of gene THRB encoding the THYROID HORMONE RECEPTORS BETA in target cells. HYPOTHYROIDISM in these patients is partly overcome by the increased thyroid hormone levels.

Genes annotated directly (4):
- Ncoa1 (nuclear receptor coactivator 1): IAGP from MouseDO
- Thra (thyroid hormone receptor alpha): IAGP from MouseDO
- Thrb (thyroid hormone receptor beta): IAGP from MouseDO; ISO from CTD PMID:10660344; ISO from ClinVar PMID:1548332 | susceptibility, ISO PMID:15913586
- Trhr (thyrotropin releasing hormone receptor): ISO from CTD PMID:9141550

Further genes annotated to more specific terms (1):
- Ptger2 (prostaglandin E receptor 2 (subtype EP2))

Identifier: DOID:11633
Synonyms: generalized resistance to thyroid hormone; generalized thyroid hormone resistance; GRTH; GTHR; Refetoff DeWind DeGroot syndrome; Refetoff syndrome
Parent terms: is a hypothyroidism; is a syndrome; is a hyperthyroxinemia
Child terms with annotated genes: Generalized Thyroid Hormone Resistance, Autosomal Recessive (1); Generalized Thyroid Hormone Resistance, Autosomal Dominant (2)
